Organism: Homo sapiens
Source: Probes & Drugs

Targets (10):
- KDM4E (lysine demethylase 4E): biochemical pActivity 5.15
- BLM (BLM RecQ like helicase): biochemical pActivity 4.85
- ALDH1A1 (aldehyde dehydrogenase 1 family member A1): biochemical pActivity 5.0
- TDP1 (tyrosyl-DNA phosphodiesterase 1): biochemical pActivity 6.25
- RECQL (RecQ like helicase): biochemical pActivity 5.5
- MAPT (microtubule associated protein tau): biochemical pActivity 4.85
- APEX1 (apurinic/apyrimidinic endodeoxyribonuclease 1): biochemical pActivity 6.35
- KMT2A (lysine methyltransferase 2A): biochemical pActivity 4.9
- MEN1 (menin 1): biochemical pActivity 4.9
- HPGD (15-hydroxyprostaglandin dehydrogenase): biochemical pActivity 5.3

Compound: PD125617
